# Sialyltransferases (SIAT)

Organism: Drosophila melanogaster
Source: FlyBase gene groups

Members (1):
- SiaT (Sialyltransferase)

Identifier: FBgg0001300
Parent terms: subgroup of Glycosyltransferases (GT)
